GO term: histamine uptake
Species: Macaca mulatta
Database: Gene Ontology annotations
Description: The directed movement of histamine into a cell, typically presynaptic neurons or glial cells. Histamine is a physiologically active amine, found in plant and animal tissue and released from mast cells as part of an allergic reaction in humans.
Identifier: GO:0051615
Synonyms: histamine import
Parent terms: is a neurotransmitter uptake; is a histamine transport
Aspect: biological process
Evidence codes: IEA electronic annotation

Genes annotated directly: involved in, IEA (4):
SLC18A2 SLC22A2 SLC22A3 SLC29A4
